response to molecule of bacterial origin
Arabidopsis thaliana, Gene Ontology annotations

Any process that results in a change in state or activity of an organism (in terms of movement, secretion, enzyme production, gene expression, etc.) as a result of a stimulus by molecules of bacterial origin such as peptides derived from bacterial flagellin.

Identifier: GO:0002237
Synonyms: response to bacteria associated molecule; response to bacterial associated molecule; response to bacterium associated molecule
Parent terms: is a response to external biotic stimulus; part of response to bacterium
Child terms with annotated genes: detection of molecule of bacterial origin (2); response to peptidoglycan (1); response to lipopolysaccharide (4); cellular response to molecule of bacterial origin (11)
Aspect: biological process
Evidence codes: IBA biological aspect of ancestor; IDA direct assay; IEA electronic annotation; IEP expression pattern; IMP mutant phenotype

Genes annotated directly (46):
- MYB72 (myb domain protein 72): involved in, IMP PMID:18218967
- AT4G08850 (Leucine-rich repeat receptor-like protein kinase family protein): involved in, IEP PMID:34535661
- RIN4 (RPM1 interacting protein 4): acts upstream of or within, IMP PMID:15935761
- TGA10 (bZIP transcription factor family protein): involved in, IEP PMID:27717447; IMP PMID:27717447
- SIK1 (Protein kinase superfamily protein): involved in, IMP PMID:30212650
- LYK5 (Protein kinase superfamily protein): involved in, IBA
- AT1G26190 (Phosphoribulokinase / Uridine kinase family): involved in, IEP PMID:25185123
- LIG6 (DNA LIGASE 6): involved in, IMP PMID:25641249
- ETR1 (Signal transduction histidine kinase, hybrid-type, ethylene sensor): acts upstream of or within, IMP PMID:20592040
- ALA3 (aminophospholipid ATPase 3): involved in, IMP PMID:28434950
- CRK13 (cysteine-rich RLK (RECEPTOR-like protein kinase) 13): acts upstream of or within, IEP PMID:17419849
- PBL1 (PBS1-like 1): involved in, IMP PMID:25522736
- EXO70H1 (exocyst subunit exo70 family protein H1): involved in, IEP PMID:21199889
- CBP60G (Cam-binding protein 60-like G): acts upstream of or within, IEP PMID:19214217
- AT5G05300 (uncharacterized protein): involved in, IEP PMID:41514496
- AT2G42490 (Copper amine oxidase family protein): involved in, IEP PMID:23915037
- IOS1 (Leucine-rich repeat protein kinase family protein): involved in, IEP PMID:27317676; IMP PMID:27317676
- PEN3: involved in, IEP PMID:23815470; IEP PMID:23836668; IMP PMID:24889055; IMP PMID:26023163; 1 more
- PGK (phosphoglycerate kinase): involved in, IEP PMID:22995300
- WRKY40 (WRKY DNA-binding protein 40): acts upstream of or within, IMP PMID:22188129 | involved in, IEA
- BCS1 (cytochrome BC1 synthesi): involved in, IEP PMID:15181213
- AT3G22600 (Bifunctional inhibitor/lipid-transfer protein/seed storage 2S albumin superfamily protein): involved in, IEP PMID:17194768
- WRKY60 (WRKY DNA-binding protein 60): acts upstream of or within, IMP PMID:22188129 | involved in, IEA
- AT5G42950 (GYF domain-containing protein): involved in, IDA PMID:29073135; IMP PMID:29073135
- EXO70B2 (exocyst subunit exo70 family protein B2): involved in, IEP PMID:21199889; IMP PMID:23170036
- EFR (EF-TU receptor): involved in, IMP PMID:29649442
- CuAO1 (Copper amine oxidase family protein): involved in, IEP PMID:23915037
- Cand2 (Protein of unknown function, transmembrane-40): acts upstream of or within, IEP PMID:22206669 | involved in, IMP PMID:22206669
- AT1G16670 (Protein kinase superfamily protein): involved in, IEP PMID:17142483
- BIK1 (botrytis-induced kinase1): involved in, IDA; IMP PMID:25522736; IMP PMID:29649442
- AT1G12080 (Vacuolar calcium-binding protein-like protein): acts upstream of negative effect, IEP PMID:17145720
- KTI1 (kunitz trypsin inhibitor 1): involved in, IEP PMID:19825555
- TXR1 (Protein Transporter, Pam16): involved in, IMP PMID:23638731
- NAC052 (NAC domain containing protein 52): involved in, IEP PMID:16553893
- TGA9 (bZIP transcription factor family protein): involved in, IEP PMID:27717447; IMP PMID:27717447
- EIN2 (NRAMP metal ion transporter family protein): acts upstream of or within, IMP PMID:20592040
- LYK2 (Protein kinase superfamily protein): involved in, IBA
- WRKY18 (WRKY DNA-binding protein 18): acts upstream of or within, IMP PMID:22188129 | involved in, IEA
- RLP23 (receptor like protein 23): involved in, IMP PMID:27251392
- AT3G59370 (Vacuolar calcium-binding protein-like protein): acts upstream of negative effect, IEP PMID:17145720
- NHO1 (Actin-like ATPase superfamily protein): acts upstream of or within, IEP PMID:16123135
- MEK1 (MAP kinase/ ERK kinase 1): acts upstream of or within, IDA PMID:17059410
- AT2G17740 (Cysteine/Histidine-rich C1 domain family protein): involved in, IEP PMID:16678099
- Cand7 (Lung seven transmembrane receptor family protein): acts upstream of or within, IEP PMID:22206669 | involved in, IMP PMID:22206669
- TIP (TCV-interacting protein): involved in, IEP PMID:16553893
- RLP30 (receptor like protein 30): involved in, IEP PMID:18434605

Further genes annotated to more specific terms (10):
AT2G33550 AT3G01300 AT3G28690 AT5G15080 CERK1 HK5 LYK4 PCAP1 SARD1 SD1-29
